Organism: Homo sapiens
Source: MSigDB 2026.2.Hs, Human Phenotype Ontology

Members (18):
- STAT3 (signal transducer and activator of transcription 3)
- KRT17 (keratin 17)
- LAMA3 (laminin subunit alpha 3)
- RETREG1 (reticulophagy regulator 1)
- SLC39A4 (solute carrier family 39 member 4)
- WNK1 (WNK lysine deficient protein kinase 1)
- LAMC2 (laminin subunit gamma 2)
- KRT16 (keratin 16)
- KIF1A (kinesin family member 1A)
- KRT6A (keratin 6A)
- BLM (BLM RecQ like helicase)
- LAMB3 (laminin subunit beta 3)
- KRT6B (keratin 6B)
- CEBPE (CCAAT enhancer binding protein epsilon)
- ADAM17 (ADAM metallopeptidase domain 17)
- SCN9A (sodium voltage-gated channel alpha subunit 9)
- MBTPS1 (membrane bound transcription factor peptidase, site 1)
- ITPR3 (inositol 1,4,5-trisphosphate receptor type 3)

Gene list: HP_PARONYCHIA
Paronychia. The nail disease paronychia is an often-tender bacterial or fungal hand infection or foot infection where the nail and skin meet at the side or the base of a finger or toenail. The infection can start suddenly (acute paronychia) or gradually (chronic paronychia). [https://orcid.org/0000-0002-0736-9199]
Exact source: HP:0001818
